Endothelial cell, Embryo
Homo sapiens, CellMarker 2.0

Cell Ontology: CL:0000115
Papers: Novel anti-denatured collagen humanized antibody D93 inhibits angiogenesis and tumor growth: An extracellular matrix-based therapeutic approach. International journal of oncology 2006 (PMID 17088974) | A novel physiological culture system that mimics luteal angiogenesis. Reproduction (Cambridge, England) 2008 (PMID 18299434) | Characterization and generation of human definitive multipotent hematopoietic stem/progenitor cells. Cell discovery 2020 (PMID 33298886) | Evaluating totipotency using criteria of increasing stringency. Nature cell biology 2021 (PMID 33420491) | DL4-μbeads induce T cell lineage differentiation from stem cells in a stromal cell-free system. Nature communications 2021 (PMID 34408144) | Mapping human haematopoietic stem cells from haemogenic endothelium to birth. Nature 2022 (PMID 35418685)
Tissue: Embryo
Condition: normal

Marker genes (8):
- VWF (von Willebrand factor): experiment (PMID 18299434)
- NT5E (5'-nucleotidase ecto): reported as CD73; experiment (PMID 34408144)
- PECAM1 (platelet and endothelial cell adhesion molecule 1): reported as CD31; experiment (PMID 17088974, 33420491)
- PTPRC (protein tyrosine phosphatase receptor type C): experiment (PMID 35418685)
- RUNX1 (RUNX family transcription factor 1): experiment (PMID 35418685)
- CAV1 (caveolin 1): experiment (PMID 33298886)
- CXCR4 (C-X-C motif chemokine receptor 4): reported as CD184; experiment (PMID 34408144)
- CDH5 (cadherin 5): experiment (PMID 33298886, 35418685)
